GO term: plus-end kinesin complex
Species: Rattus norvegicus
Database: Gene Ontology annotations
Description: Any complex that includes a dimer of molecules from the kinesin superfamily and any associated proteins, and moves towards the plus end of a microtubule.
Identifier: GO:0005873
Parent terms: is a kinesin complex
Aspect: cellular component
Evidence codes: IEA electronic annotation; ISO sequence orthology

Genes annotated directly (1):
- Borcs5 (BLOC-1 related complex subunit 5): colocalizes with, IEA | part of, ISO
